GO term: L-kynurenine:2-oxoglutarate transaminase activity
Species: Canis lupus familiaris
Database: Gene Ontology annotations
Description: Catalysis of the reaction: 2-oxoglutarate + L-kynurenine = H2O + kynurenate + L-glutamate. The product 4-(2-aminophenyl)-2,4-dioxobutanoate is converted into kynurenate by a spontaneous reaction. Also acts on 3-hydroxykynurenine to form xanthurenate.
Identifier: GO:0016212
Synonyms: kynurenine-oxoglutarate aminotransferase activity; kynurenine-oxoglutarate transaminase activity
Parent terms: is a transaminase activity
Aspect: molecular function
Evidence codes: IBA biological aspect of ancestor; IEA electronic annotation

Genes annotated directly (3):
- KYAT3 (kynurenine aminotransferase 3): enables, IEA
- KYAT1 (kynurenine aminotransferase 1): enables, IEA
- AADAT (aminoadipate aminotransferase): enables, IEA; IBA
